Organism: Homo sapiens
Source: miEAA, miRPathDB GO Biological process mature

microRNAs (8):
hsa-miR-135a-5p, hsa-miR-146b-5p, hsa-miR-145-5p, hsa-miR-146a-5p, hsa-miR-31-5p, hsa-miR-155-5p, hsa-miR-221-3p, hsa-miR-126-3p

microRNA set: leukocyte adhesion to vascular endothelial cell
